interstitial lung disease 2
Homo sapiens, GenCC gene-disease validity submissions

Identifier: MONDO:0800029

Genes (1):
- SFTPA2 (surfactant protein A2): moderate (autosomal dominant, Ambry Genetics); strong (autosomal dominant, Labcorp Genetics (formerly Invitae)) PMID:19100526 PMID:25553246
